Disease: autosomal recessive nonsyndromic deafness 122
Species: Xenopus laevis
Database: Alliance of Genome Resources disease annotations
Description: An autosomal recessive nonsyndromic deafness characterized by postnatal onset of sensorineural hearing loss, affecting high frequencies first and progressing to deficits in all frequencies, that results in deafness by the second or third decade and has material basis in compound heterozygous mutation in the TMTC4 gene on chromosome 13q32.
Identifier: DOID:0070669
Synonyms: DEAFNESS, AUTOSOMAL RECESSIVE 122; DFNB122; HEARING LOSS, AUTOSOMAL RECESSIVE 122
Parent terms: is a autosomal recessive nonsyndromic deafness
Evidence codes: IEA electronic annotation

Associated genes (1):
- tmtc4.L (transmembrane and tetratricopeptide repeat containing 4 L homeolog): implicated via orthology, IEA based on TMTC4 (Hsa)
